Organism: Pseudomonas aeruginosa PAO1
Source: Gene Ontology annotations
Aspect: molecular function
Evidence codes: IBA biological aspect of ancestor; IEA electronic annotation

Genes annotated directly (1):
- ubiA: enables, IEA; IBA

GO term: 4-hydroxybenzoate polyprenyltransferase activity
Catalysis of the reaction: 4-hydroxybenzoate + an all-trans-polyprenyl diphosphate = a 4-hydroxy-3-all-trans-polyprenylbenzoate + diphosphate.
Identifier: GO:0008412
Synonyms: 4-HB polyprenyltransferase activity; para-hydroxybenzoate transferase activity; para-hydroxybenzoate-polyprenyl diphosphate transferase activity; para-hydroxybenzoate:polyprenyltransferase activity; PHB polyprenyl diphosphate transferase activity
Parent terms: is a prenyltransferase activity
